Organism: Homo sapiens
Source: Gene Ontology annotations
Aspect: biological process
Evidence codes: IBA biological aspect of ancestor; IMP mutant phenotype

Genes annotated directly (1):
- POMC (proopiomelanocortin): involved in, IMP PMID:9620771; IBA

Further genes annotated to more specific terms (58):
- ABCB6 (ATP binding cassette subfamily B member 6 (LAN blood group))
- ANKRD27 (ankyrin repeat domain 27)
- AP1B1 (adaptor related protein complex 1 subunit beta 1)
- AP1G1 (adaptor related protein complex 1 subunit gamma 1)
- AP1M1 (adaptor related protein complex 1 subunit mu 1)
- AP1S1 (adaptor related protein complex 1 subunit sigma 1)
- AP1S2 (adaptor related protein complex 1 subunit sigma 2)
- AP1S3 (adaptor related protein complex 1 subunit sigma 3)
- AP3B1 (adaptor related protein complex 3 subunit beta 1)
- AP3D1 (adaptor related protein complex 3 subunit delta 1)
- AP3M1 (adaptor related protein complex 3 subunit mu 1)
- AP3S1 (adaptor related protein complex 3 subunit sigma 1)
- AP3S2 (adaptor related protein complex 3 subunit sigma 2)
- APOE (apolipoprotein E)
- ARL6 (ARF like GTPase 6)
- BACE2 (beta-secretase 2)
- BBS2 (Bardet-Biedl syndrome 2)
- BBS4 (Bardet-Biedl syndrome 4)
- BBS5 (Bardet-Biedl syndrome 5)
- BBS7 (Bardet-Biedl syndrome 7)
- BLOC1S1 (biogenesis of lysosomal organelles complex 1 subunit 1)
- BLOC1S2 (biogenesis of lysosomal organelles complex 1 subunit 2)
- BLOC1S3 (biogenesis of lysosomal organelles complex 1 subunit 3)
- BLOC1S4 (biogenesis of lysosomal organelles complex 1 subunit 4)
- BLOC1S5 (biogenesis of lysosomal organelles complex 1 subunit 5)
- BLOC1S6 (biogenesis of lysosomal organelles complex 1 subunit 6)
- CD63 (CD63 molecule)
- DTNBP1 (dystrobrevin binding protein 1)
- GPR143 (G protein-coupled receptor 143)
- HPS1 (HPS1 biogenesis of lysosomal organelles complex 3 subunit 1)
- HPS3 (HPS3 biogenesis of lysosomal organelles complex 2 subunit 1)
- HPS4 (HPS4 biogenesis of lysosomal organelles complex 3 subunit 2)
- HPS5 (HPS5 biogenesis of lysosomal organelles complex 2 subunit 2)
- HPS6 (HPS6 biogenesis of lysosomal organelles complex 2 subunit 3)
- KIF13A (kinesin family member 13A)
- LYST (lysosomal trafficking regulator)
- MAP2K1 (mitogen-activated protein kinase kinase 1)
- MKKS (MKKS centrosomal shuttling protein)
- MLPH (melanophilin)
- MREG (melanoregulin)
- MYO5A (myosin VA)
- OCA2 (OCA2 melanosomal transmembrane protein)
- OPN3 (opsin 3)
- PIKFYVE (phosphoinositide kinase, FYVE-type zinc finger containing)
- PMEL (premelanosome protein)
- RAB11A (RAB11A, member RAS oncogene family)
- RAB11B (RAB11B, member RAS oncogene family)
- RAB17 (RAB17, member RAS oncogene family)
- RAB1A (RAB1A, member RAS oncogene family)
- RAB27A (RAB27A, member RAS oncogene family)
- RAB32 (RAB32, member RAS oncogene family)
- RAB38 (RAB38, member RAS oncogene family)
- SHROOM2 (shroom family member 2)
- SHROOM3 (shroom family member 3)
- SNAPIN (SNAP associated protein)
- TYRP1 (tyrosinase related protein 1)
- VPS33A (VPS33A core subunit of CORVET and HOPS complexes)
- VPS33B (VPS33B late endosome and lysosome associated)

GO term: cellular pigmentation
The deposition or aggregation of coloring matter in a cell.
Identifier: GO:0033059
Parent terms: is a cellular process; is a pigmentation
Child terms with annotated genes: cellular pigment accumulation (13); pigment granule organization (36); pigment granule localization (23)
